Disease: neuronal ceroid lipofuscinosis 6B
Species: Mus musculus
Database: Alliance of Genome Resources disease annotations
Description: A neuronal ceroid lipofuscinosis that is characterized by adult-onset of progressive myoclonus epilepsy, ataxia, loss of motor function, dysarthria, progressive dementia, and progressive cerebral and cerebellar atrophy on brain imaging and has material basis in homozygous or compound heterozygous mutation in the CLN6 gene on chromosome 15q23.
Identifier: DOID:0110730
Synonyms: CEROID LIPOFUSCINOSIS, NEURONAL, 6B (KUFS TYPE); CLN4A; CLN6B; neuronal ceroid lipofuscinosis 4A; neuronal ceroid lipofuscinosis 4A (Kufs type), autosomal recessive; neuronal ceroid lipofuscinosis 4A, autosomal recessive
Parent terms: is a autosomal recessive disease; is a neuronal ceroid lipofuscinosis
Evidence codes: IEA electronic annotation

Associated genes (1):
- Cln6 (ceroid-lipofuscinosis, neuronal 6): implicated via orthology, IEA based on CLN6 (Hsa)
